gigantocellular reticular nuclei
Homo sapiens, Harmonizome dataset Allen Brain Atlas Prenatal Human Brain Tissue Gene Expression Profiles

Set type: tissue
Association: gene-tissue associations by differential expression of gene across tissues
Measurement: gene expression by microarray

High expression (1543):
TNFSF8, LOC644852, CASZ1, BGN, LINC00543, NINJ2, SHOX2, PANK1, THEM4, CERCAM, ANKRD30B, PDGFRA, DGCR2, LOC283588, MYCBP2, PMS2P9, PBOV1, GABRB2, FLJ31715, LOC648987, EREG, LOC441228, HACD3, SCAI, KRT16,
SLC71A3P, ENTPD4, POTEE, GSK3B, TBC1D24, DEFB136, SLC12A5, SLC6A5, DNM1P46, GDE1, GSTM2, PPARGC1B, LCT, PSCA, LEP, VSX2, FAM216A, POTEJ, LASP1, C1QTNF8, YPLR6490, ZNF365, EID1, SLC46A2, PNPO,
ALKBH6, ARL8B, CHGA, CPO, FADS6, KCNAB2, PRKN, LOC100287825, KRIT1, NR1I2, SLC22A15, PGAM1, PROC, ASIC3, KRT72, LOC643797, KCNH6, ACER3, INPP5F, CATSPERB, ATL1, PXK, RPH3A, TRADD, DAPP1,
CIB4, C5orf24, ACAD11, POMZP3, SLITRK2, KLRB1, PCBD1, TMPRSS9, KPNA6, ADH1A, SPTLC2, PRSS50, DEF6, PPTC7, EVPLL, PTPN7, WHAMMP3, HLA-L, MOG, ENDOD1, CERT1, RDH16, FBXO9, FGG, GNPTG,
RGS7BP, CSPG5, POM121B, SLC2A11, RIMS1, SEPTIN8, SV2A, SNX27, DNAJC22, PDPR, GHRL, ZFP90, GARRE1, ARHGAP22, NXPH2, POLR1F, BOLA3, MACC1, SMOX, TCAF1, CDKL1, PPIP5K2, PAQR5, LDHD, LYPD6,
MINAR2, JRKL, EBAG9, CCDC196, UQCRH, BEST1, GMFB, RFPL1S, CCDC192, CLSTN3, PCDHB6, EIF2AK4, TMC2, C2CD3, KCNMA1, NME8, YIPF7, CDRT4, SPNS1, KRT6C, TACC1, KLRC3, SCN8A, JPH1, CT55,
CHMP4B, RNF115, IGSF10, RP9P, ENPP6, TTC39A, SLC29A1, INGX, FANCC, UQCRHL, DGKE, KCNU1, EPS8, DPH3, ONECUT2, DZIP1, HCCAT5, STAT5A, SLC12A1, LARP1, VAT1L, SFMBT2, ESX1, BICD1, RAB30,
CAMK2G, VAMP1, STK32A, EPDR1, PNMA8A, KCNS3, WNT6, NAP1L5, SNRPN, ACAN, GKAP1, LINC00626, STEAP2, ABHD4, KANK4, CARNS1, LOC728637, WBP2, ADH1C, ONECUT1, CACNG8, MOBP, HDAC11, ZNF25, MAGI1,
LMTK1, YWHAB, NKX3-1, REEP5, TRIM25, OR2L3, ZNF672, UGT8, LIMK1, TADA2A, ABCG5, ALG12, NHS, RFPL1, ATP1B2, TTC7B, SELENOP, DCUN1D2, CAPZA1, SLC2A14, TRPM2, SNU13, UTS2, GLCE, MROH8,
PCDH9, ALDOC, KRT5, FAM86DP, BICDL2, NKX6-1, MGAT3, NAPG, CYP27B1, SELENOF, ITLN1, PPP1R3D, PTGER4, KIAA1191, RFPL3, GABRB1, NPPB, ABLIM2, THSD1, FBXL5, FGF12, CADM2, TNFRSF21, CHRM2, CES1,
FLYWCH1, ARMH3, CYFIP2, CYP11A1, RAB11FIP1, VWC2L, HOXA7, GPR20, TSGA10, FAM170A, ZNF385D, CPEB1, CRIM1, GPR183, KLRC4, PWARSN, DMBT1, CREG2, LOC100240735, PDE8B, KCNH1, DYSF, MAP2K4, SERPINB4, BROX,
ALDH5A1, CCDC3, SLC5A6, NDST4, EPS8L2, PEAK1, APMAP, EDIL3, PRSS16, MTFMT, STIM1, MIEF1, JAZF1, OXSR1, INPP5J, WNT8B, TMEM176A, ONECUT3, CHIA, SERPINB8, ASIC1, TMEM114, EEIG1, ETNK2, ATP2B3,
SIGLEC9, EIF4G3, KHDC1L, MROH5, TMEM63A, PDZD7, MYH7B, XKR4, PAMR1, AIFM3, LOC100129935, YWHAEP5, TRAF3IP3, MAG, POU6F2, INAVA, OR6C75, NKX6-2, CTNNBIP1, GFRA3, MAP9, GPT2, TMEM233, IDE, DNAJC17,
PPFIA4, OTUD6B, CD8B, SV2C, GLP2R, TBC1D22A, TUBA4B, GYS2, SUSD2, ZYG11B, LOC100049716, C1orf116, RAB2A, EPN2, PPM1N, ESYT3, OOEP, RASSF5, RAB15, NPAS1, CDK18, RHBDL3, NPAS3, TMX4, BIRC3,
ATG7, STEAP3, BATF, MCHR2, MYLK3, SLC35F3, BEND6, MAB21L3, IL6, MEOX2, RALBP1, LOC100286946, SPATA6, HSD17B2, CLEC2L, TRIM58, CALCR, IDH3A, DTNA, PROK1, PER3, UBXN11, CKMT2, ELOVL4, C5orf22,
TUBA3C, LOC253842, TMEM38A, PURG, NDUFC1, COL7A1, LOC732272, FETUB, LOC100240734, RILP, RGS8, MRPS17, SMIM10L2A, ANKRD29, ADD3, AHCYL1, BTBD7, LRRC38, GRIN1, ADCY9, STRN, SH2B3, PLPP6, RDH12, UQCC1,
PRH1, HOXD1, OSBP2, ATP6V1C1, PLPP7, XXYLT1, TRPV2, SLC30A3, PTPRE, GLYATL2, PATJ, RAB22A, CD99L2, LRRIQ3, NR0B1, PREPL, PGM1, AASDHPPT, SLC9A7, SLC41A2, GCH1, BEX5, CCNDBP1, SRPK2, PNMA3,
FUT3, STIMATE, ID1, CLEC1A, SNCG, HYAL3, UCMA, NOMO1, PGAM4, MRPS15, CDK16, GDPD1, TFAP2B, MYRIP, KCNC4, FNIP1, TRIM69, ZNF713, TMEM176B, RAB39A, TAS2R30, SLC9D1, SIK3, HTR1A, DCAF13P3,
COX7C, SV2B, OCSTAMP, SH3KBP1, ZAP70, PCCA, ST18, SERPINB9, RTP4, GLIS1, ZFYVE21, PACSIN1, MBD5, LOC649305, PIN1, ZNF652, SCN3B, BEX2, ZNF317, HAS1, CDKN2B, FICD, LSAMP, PPP2R2C, PPP1R16B,
XK, PIGX, SLC6A4, GPAT3, VPS41, RAB25, TAC3, COL4A4, SYT17, CYP46A1, HS3ST3A1, MMP21, SH3D19, TMEM230, HSPH1, FAM184B, TUBA4A, SPAG4, SPRR3, DEFA5, DCTN1, FAM3B, AMD1, RGS4, UAP1L1,
CORO2A, OR2M7, PBX3, ASCC3, ADAM6, SHOC2, TRPC2, KRT16P2, LOC100288860, SLC39A13, P2RY13, ZNF607, TMOD4, TUBB4B, TSPYL4, NT5E, GALNT1, IMPDH1, SDS, SLC25A33, TSPAN15, GJC3, SYCP2, FBXO7, IPMK,
CYP26B1, TNMD, KLRC2, DCUN1D4, GABARAPL3, KCNJ3, ZNF280B, TAL1, DGCR6, ZNF774, DLK1, KLK13, LINC00839, KLK10, CKMT1A, VPS8, N4BP3, MED12L, SACK1F, SPHAR, PTH, HCP5B, CD99P1, ZNHIT1, HRH4,
ADRA1A, TMED8, SERPINI2, BABAM2, LRRC37A4P, NCOA7, ZSCAN22, NTAN1, CLN8, KRT18, PRDM11, PNPLA6, CDH7, PDXK, LRP2, UNCX, TGOLN2, RAB9B, PASD1, RYBP, ATP5IF1, CHSY3, URB1-DT, COXFA4, PHYHIPL,
DEF8, PRODH, MYO5A, PCDHB19P, CGNL1, ZNF843, EMC1, VEGFB, GOLT1A, PKD1P1, LOC729164, ATP4A, HLA-DRB5, GRPEL1, SCN7A, SEMA4A, CLIC5, CARTPT, DBX2, GLUD1, LARP1B, GRIN2A, NOVA1, VWA1, OAS1,
PLD3, HLA-C, GPLD1, TGFBR1, ARLN, MPC1, PRR4, SCN2B, CUBN, KLK5, SCN4B, OVOS1P, MYH6, PLK5, LOC401021, ARHGAP26, TCAF2, KCNC3, PSMD12, NT5DC1, ELOVL6, PKDREJ, NEFH, CLCN5, WDR7,
LIN28B, TM7SF3, MICU3, UQCRFS1, ALDH1L2, FCGR3B, ADAP1, ALOX12, H4C3, LARP4B, IL7R, USP4, SPESP1, CCDC144NL, S100A16, ZNF662, SLC67A2, TPI1P2, FER1L6-AS2, KANK1, ADGRL3, POTED, PCDHB17P, GSTO1, ANOS1,
SDCBP2, CDKL2, SCFD1, P2RX6P, SOX10, NAALADL2, CHAT, NDUFV3, SOD1, GHR, LIN7B, SNX21, JDP2, NIBAN3, NCOR1P1, TMEM41B, GPR17, MMUT, NANS, RUNX1, PRKCQ, C1QL4, BCAS1, NDUFB6, ZNF503,
PCDHA3, SRGAP2C, ZNF331, NCEH1, PPP2CA, AGMO, GPRASP2, RWDD1, HOXB5, RAB4A, AGK, PMP2, NDRG3, GOT1, SLC4A4, DPH3P1, LDAH, LOC100286895, COX7B, PRDM5, NEGR1, MFF, RAB3B, MID2, SLC25A48,
ANO3, INPP4A, SLC60A1, ABHD17AP4, COX18, XPO6, PFKP, GEMIN5, PCDH17, OR9Q1, SLX4IP, FGF21, SPATA6L, CDRT15P3, HEY1, ERBB3, FGF20, CEPT1, CISD3, CD3G, COL8A1, SHC2, CYB561, ATP12A, SLC35F4,
SYNE4, EHD3, HOXD3, GATD3, RTN4, PIP4K2A, GABBR2, UBE2F, UBL3, DMRT3, GLRA3, EGFL6, FMO2, OSTN, VAV1, ABTB3, SLC3A1, SYCP1, PLEKHA1, SLC22A6, CHRFAM7A, GAMT, TCHP, GABRR1, DPP8,
FAM153A, PNLIP, PHOX2B, USP13, NHLRC3, NSF, THEM6, MMP9, SNRNP25, GFRA1, USP35, BLTP1, KRT18P65, RCAN2, THOC5, CLTB, CASK, SLC25A13, HPCAL4, SPON1, C12orf76, APBB2, ERC2, ATP5F1E, HOXA3,
FBXO38, C6orf132, PIP4P2, CXCL3, DLG5, OLFM2, KCNC1, TMEM254, SPSB1, FITM2, CTXN3, NFKBIZ, HCG18, PSMD5, CKMT1B, PIN1P1, SAXO5, NTSR2, SH3BGRL2, ATP5PD, SLC67A1, NABP2, MYLK4, YWHAH, ZCCHC12,
AFF2, ANKS1A, DGKB, TVP23A, LPCAT4, SMAP1, DNAJC21, KLK1, RPS6KA2, EPN3, GALNT9, GINM1, IFNL2, PTGER1, ARHGAP42, TMED4, MXRA7, HOXA4, TMEM59L, TMEM130, ATP6V1F, FHIP2A, PSTPIP1, RBFOX1, ZFYVE28,
LINC01116, EML2, C2CD2, MAGEE1, KIF21A, HIF3A, GATA3, LUZP1, COLEC10, PTER, SIRAL2, RALA, ZNF469, SKAP2, SDR42E1, PTCHD1, ABCF3, JAK1, KY, OGDH, SPINK2, PF4V1, HCG26, STARD7, TRABD2A,
CDK14, ISM1, LOC389607, FRK, TEX19, SCUBE2, SPARCL1, MICOS10, CD6, CCNY, CHURC1, SAMD12, CD84, MED8, CMIP, GHRH, HTR4, PYGB, TSHZ1, PLEKHB2, FBXO25, SLC22A17, SCN11A, COX5B, MPV17L2,
MTMR2, FIBIN, LUZP4, ZDHHC23, ALCAM, ATP6V1A, STXBP1, SMYD2, FKBP2, FAM86B1, PFN4, SOST, LONRF3, LSMEM1, SLC15A2, OLFM3, TRIM29, LHFPL4, HSPB8, STON2, MEAF6, VCX2, TESK2, CAMTA2, TMEM235,
ITPR2, PIGP, ZFHX4, GLRX3, KCNB1, FSTL4, STAR, GNG13, CYP2S1, VCX, NRXN3, ZNF772, LINC00588, GFRA2, MOCS1, SERPINE2, TTBK2, PIANP, L3MBTL1, SLC44A3, RNF216P1, CALY, YIPF1, LAMP5, DDX59,
PSMC1, DIRAS3, CHST6, CCDC88A, PIK3CB, U2AF2, ZNF470, ERICH3, TGM2, HS3ST2, TMEM184C, EMC7, TDRD1, FGF14, LOC389895, PPP1R36, SETD6, GLUD2, PTS, TOM1, GRIN2B, HBG1, LMTK2, CBR1, ATP2B4,
UBE2D4, MOAP1, NCAM2, TOM1L2, DCPH1, ANGPTL8, NCOA3, SHFL, NPFFR2, ADRA1B, PCYT2, MECR, GALNT16, NOX5, NEBL-AS1, AURKAIP1, SPATA31C1, BCHE, MTLN, SLC4A10, LOC644172, PVR, NIPAL4, SLITRK1, TMEM255A,
NICN1, GABRB3, LILRB3, ZNF407, POLR2I, LPO, ATP5MK, NDUFA8, HSPD1, ULK4P3, SNX3, ZNF483, ABHD17A, TRAPPC3L, SRSF12, PRCP, CALN1, HOXB4, CHRNA7, CD33, URB1, CITED4, BTD, MAOB, ZCCHC17,
SLC27A6, IFIT2, SLC6A1, PAXIP1-AS2, MDH1, SAMD11, CCDC25, RAB10, DIS3L, SNX10, SLC39A10, SLC38A7, STXBP6, TBC1D10C, RASSF4, LOC100130285, LRP11, ANKRD55, SCRG1, HEPACAM, MTND4P12, MAPRE3, LEUTX, NENF, SPOPL,
CANT1, SYNE1, GNB5, PDGFB, EIF2AK2, TRPC5OS, DNAJC25, MAN1A2, GRIK4, VAV3, CEP68, ISOC2, GNG3, CRH, MRAP, SLIT2, TSPEAR-AS2, NLRP3, ACACB, GOLGA7B, NDUFS8, SLC6A13, PLXNC1, AGR3, DCC,
ELOVL7, ATP13A4, HMOX2, SLC25A41, PLSCR5, GBP3, CASD1, CPA4, PTCHD4, MEIS3P1, GAP43, WDR86-AS1, KLK7, HOXB2, OCIAD1, DYRK1A, SYTL2, HAPLN1, PPT1, CAPN14, HOXA-AS2, ZNF252P-AS1, PCDHA1, TCERG1L, HTR2A,
CHMP4C, RBM43, HES5, FBXO27, THY1, ZBTB8B, CDH12, MAP2K1, ABCC8, CAMTA1, STBD1, NLGN4X, KCNMB2, PCP4L1, RTL4, FBXO34, SYTL1, RASAL3, LINC01106, CYRIB, PCDHAC2, LBX1-AS1, DMBX1, TMEM191C, COPS7A,
RHOXF2B, SLED1, TNS3, TMEM91, AK4, LRBA, SNCB, ANKIB1, C3AR1, ETV4, CRTAC1, CHRNA3, LINC00938, PNLIPRP2, AEN, SCG2, KCNK17, SYNE3, TLN2, BOD1L1, LMBR1, TUBG1, CMTM5, HOXB3, LINC02381,
MYBPC2, ARHGAP9, VPS13A, GCHFR, PCDH7, MPHOSPH8, NDUFA1, DDHD1, ANKRD17, CLIP2, LGALS14, UBE3C, OTP, SLC6A11, IRX4, DNAJC5G, RIPPLY3, HLA-B, KRT18P55, PNOC, NDUFA6, OSBPL6, MRPL35, FAF1, ARHGAP24,
CD300A, ATP6V1D, TIMCC, TMEM196, PCDHA5, RIMKLA, TCN2, FIP1L1, DDC, SLC7A1, KIF25, COL6A6, CATSPER2, BCL2L13, PLPP1, SLC27A5, KLHL13, LOC644189, TRIM52, DYTN, AGTR1, FBXL21P, C20orf96, HBQ1, FLJ38576,
BAIAP2L2, CHRM3, SRD5A3, TAOK2, HESX1, ALOX5, IRAG1, SLC23A2, AARSD1, ATP11A, PLCB4, NOP14, ACYP2, ELAVL2, OR10Q1, IRF5, TPRX1, MLN, SEC14L2, C1orf52, FLOT1, BAG1, DZIP3, PLPP4, MRPL34,
ELAPOR2, ZBTB43, HOXA2, CLEC1B, CD163L1, ARHGAP44, SMAD7, MARCHF2, PPP1R3E, ACSL3, TINAG, UNC5B-AS1, PMCH, RAB11B, DNAJB14, SCGB1D2, NUDT15, GLDN, ADAMTS19, GZF1, PIP5KL1, VCL, MRPS25, SKAP1, C5orf52,
SCLY, C7orf33, ADARB2, GALNT11, TMEM54, FTH1, NDRG2, TRIM49, PDE4B, CLIC2, ALDOA, PLCL1, PSMD7, RAB31, IFIT3, BAMBI, FAH, SPX, UNC13A, NDUFAF7, PAWR, LRRC8D, MALL, CEP104, KCTD17,
INIP, AHI1, CGN, ORAI2, ARHGAP27P1, UBFD1, CATSPERT, HIPK3, LRP1B, IL1RAPL2, CST3, CLDN10, SCPEP1, H19, TMEM35A, CPLX1, HS3ST3B1, PAX8, ZNF800, LINC00622, TP53TG1, UROS, LGI1, STARD4, FNDC9,
CATSPERE, MEIOB, NCAN, SYT12, S100A10, IL1RAP, OAZ1, PARP14, CDH13, HPSE, APOB, ASPG, RNF208, ACSM5, GPI, H4C16, SPTSSA, IMP4, AAGAB, ING5, KCNA1, MRPS31, TMEM229A, PRUNE1, CRACR2A,
FAR1, CREBL2, TPD52L1, LINGO2, SLC25A5-AS1, PHLDA2, NEB, ARHGAP36, SLC5A7, DMGDH, PRKCI, MPO, KCNJ16, TSPAN32, GPR143, SNTB2, OLIG1, CNP, MAGEB3, PAX2, CCDC158, NME7, GPC5, SYT2, IL15,
METTL26, POMGNT1, NAA35, MYO7B, AKR1B1, GSTM2P1, LOC100268168, DIO3OS, DNASE2B, ZDHHC16, KLC3, PDE4C, TSPAN7, DDX3Y, TSPAN9, LHX1, GPER1, BIVM, HPRT1, SERINC3, CREB3L3, CAPN12, MAP1A, PTGES, CFL2,
DKK1, SMPX, PAH, CLEC4G, NLGN4Y, RAB6D, STARD10, EDNRB, MIR4435-2HG, PLEKHA2, CTXN2, ST3GAL5, CABYR, PIWIL2, KLHL15, ALDH2, CNTNAP1, CAMK2N1, NMT1, TRNP1, CRABP1, RABGGTB, KAT2A, ZSWIM7, RGS19,
ASL, CLEC9A, PRR5L, SCN2A, DGCR5, CACNG2, TRIM43, PTPDC1, CPEB4, LOC100130691, SMIM24, RAMP1, EEF1A1P24, TWIST2, SLC39A12, SEMA6D, AIG1, LINC00886, LOC100128922, BNIP1, TRIM55, MBNL2, STC2, TMEM184A, TRIB2,
LHFPL7, PRRC2C, MACIR, DPPA4, TET2, SELENOW, NCF2, HGSNAT, REEP1, SERPINB9P1, PTGDR2, ELMOD1, CADPS, MYL6B, VSNL1, KRTDAP, NEIL2, UBAP1, SLC16A3, FDXR, GJD4, ADAMTSL2, TMEM266, PLEKHB1, FAM133A,
XKR9, SNPH, SGSM1, OR10K2, ABCB6, CIT, TMEM120A, TAFA5, BEAN1, FRZB, BNC2, CCDC7, CRYBA2, ADGRA1, ANKRD9, GNG12, ZFHX4-AS1, ZFP42, ETV6, DBI, H1-9P, KCNE5, IFITM10, LRAT, OPRM1,
ABHD17AP3, LDHA, GM2A, B3GNT9, WDR31, DYRK4, LPA, ANKRD20A11P, USP45, ARPC2, IKZF5, SPAG1, IL18BP, PTCD2, CLEC4E, HLA-DPB2, RPS6KA6, SCGB1D1, SPATS2L, AGPAT1, PPP2R5B, CNTNAP5, BCORP1, GPR158, ATP5F1D,
OAT, MATN1-AS1, DNAJA3, LGALS16, PKIB, SNHG20, LOC151174, TCHH, HCFC1R1, TRPC3, DKK3, ATP10B, CBL, SCN1A, TRPC5, SLC4A3, MKX, GABBR1, ASIC4, PRKCD, C1orf162, TACR1, MAP6D1, MRPS9, EPAS1,
TMEM119, RLIM, POPDC3, SSPN, SYNM, PDP2, CDH19, MTPAP, PRPF4, SLC7A10, E2F3, AP3S1, TPI1, PAPPA, TMCO4, ANK1, C17orf67, C2, WDR1, TPPP, SHC3, TRIL, TMEM100, DICER1, AOPEP,
PLAAT2, FER1L4, GPR155, TNFAIP3, PPFIA3, HTR1B, NGB, PINK1, LOC100126784, COPRS, GNAT1, EPB42, SLC12A2, PGAP6, LINC01346, VWA5A, COLGALT2, FGF2

Low expression (87):
- LINC01191 (long independently transcribed non-coding RNA 1191)
- ERLIN2 (ER lipid raft associated 2)
- GRTP1 (growth hormone regulated TBC protein 1)
- ABHD13 (abhydrolase domain containing 13)
- PABPC1L (poly(A) binding protein cytoplasmic 1 like)
- LYSET (lysosomal enzyme trafficking factor)
- FAM74A1 (family with sequence similarity 74 member A1)
- EFHB (EF-hand domain family member B)
- GALNT3 (polypeptide N-acetylgalactosaminyltransferase 3)
- WDR90 (WD repeat domain 90)
- CHRNA9 (cholinergic receptor nicotinic alpha 9 subunit)
- ASB16 (ankyrin repeat and SOCS box containing 16)
- CHMP4A (charged multivesicular body protein 4A)
- DOK7 (docking protein 7)
- MAGEA8 (MAGE family member A8)
- RBM25 (RNA binding motif protein 25)
- ITIH6 (inter-alpha-trypsin inhibitor heavy chain family member 6)
- ZNF862 (zinc finger protein 862)
- CYP2A13 (cytochrome P450 family 2 subfamily A member 13)
- ZNF333 (zinc finger protein 333)
- ZNF280D (zinc finger protein 280D)
- SLC25A46 (solute carrier family 25 member 46)
- AIM2 (absent in melanoma 2)
- ERI2 (ERI1 exoribonuclease family member 2)
- ACSBG2 (acyl-CoA synthetase bubblegum family member 2)
- GJB7 (gap junction protein beta 7)
- PRPF39 (pre-mRNA processing factor 39)
- SMG1 (SMG1 nonsense mediated mRNA decay associated PI3K related kinase)
- SLA2 (Src like adaptor 2)
- LOC646670
- RCL1 (RNA terminal phosphate cyclase like 1)
- SFT2D3 (SFT2 domain containing 3)
- IVL (involucrin)
- CIMAP1C (ciliary microtubule associated protein 1C)
- XDH (xanthine dehydrogenase)
- ZNF345 (zinc finger protein 345)
- BAZ1A (bromodomain adjacent to zinc finger domain 1A)
- CISH (cytokine inducible SH2 containing protein)
- LIX1L (limb and CNS expressed 1 like)
- SCNN1B (sodium channel epithelial 1 subunit beta)
- FRA10AC1 (FRA10A associated CGG repeat 1)
- PROK2 (prokineticin 2)
- HDC (histidine decarboxylase)
- APRG1 (APRG1 tumor suppressor candidate)
- UTS2R (urotensin 2 receptor)
- PAPLN (papilin, proteoglycan like sulfated glycoprotein)
- PIP5K1P1 (phosphatidylinositol-4-phosphate 5-kinase type 1 pseudogene 1)
- THAP2 (THAP domain containing 2)
- MISP (mitotic spindle positioning)
- RNASE4 (ribonuclease A family member 4)
- ASTL (astacin like metalloendopeptidase)
- GABPA (GA binding protein transcription factor subunit alpha)
- TBXAS1 (thromboxane A synthase 1)
- IER3 (immediate early response 3)
- LDB3 (LIM domain binding 3)
- GPALPP1 (GPALPP motifs containing 1)
- KCTD14 (potassium channel tetramerization domain containing 14)
- SLC10A2 (solute carrier family 10 member 2)
- XPO7 (exportin 7)
- VTN (vitronectin)
- CENPC (centromere protein C)
- METTL23 (methyltransferase 23, arginine)
- RAB40AL (RAB40A like)
- ZSCAN10 (zinc finger and SCAN domain containing 10)
- HEATR3 (HEAT repeat containing 3)
- WEE2-AS1 (WEE2 antisense RNA 1)
- H3C10 (H3 clustered histone 10)
- RAB3GAP1 (RAB3 GTPase activating protein catalytic subunit 1)
- MRI1 (methylthioribose-1-phosphate isomerase 1)
- AP1G1 (adaptor related protein complex 1 subunit gamma 1)
- PCSK9 (proprotein convertase subtilisin/kexin type 9)
- CEP78 (centrosomal protein 78)
- LOC653602
- YY2 (YY2 transcription factor)
- EXOSC3 (exosome component 3)
- LRPPRC (leucine rich pentatricopeptide repeat containing)
- MUC5AC (mucin 5AC, oligomeric mucus/gel-forming)
- DNAJB3P (DnaJ heat shock protein family (Hsp40) member B3, pseudogene)
- NLRC3 (NLR family CARD domain containing 3)
- LCOR (ligand dependent nuclear receptor corepressor)
- ZIK1 (zinc finger protein interacting with K protein 1)
- BTBD18 (BTB domain containing 18)
- TIGD1 (tigger transposable element derived 1)
- AZU1 (azurocidin 1)
- ZNF776 (zinc finger protein 776)
- LOC442113
- ZNF433 (zinc finger protein 433)
